GO term: VCP-NPL4-UFD1 AAA ATPase complex
Species: Rattus norvegicus
Database: Gene Ontology annotations
Description: A multiprotein ATPase complex required for the efficient dislocation of ER-lumenal degradation substrates, and their subsequent proteolysis by the proteasome. In budding yeast, this complex includes Cdc48p, Npl4p and Ufd1p proteins. In mammals, this complex includes a hexamer of VCP/p97 (a cytosolic ATPase) and trimers of each of its cofactors UFD1L and NPL4 (NPLOC4) (e.g. a 6:3:3 stoichiometry).
Identifier: GO:0034098
Synonyms: p97-Ufd1-Npl4 complex
Parent terms: is a membrane protein complex; is a endoplasmic reticulum protein-containing complex; part of endoplasmic reticulum membrane
Aspect: cellular component
Evidence codes: EXP inferred from experiment; IBA biological aspect of ancestor; IDA direct assay; IEA electronic annotation; IPI physical interaction; ISO sequence orthology; NAS non-traceable author statement

Genes annotated directly (9):
- Afg2b (AAA ATPase AFG2B): part of, IBA
- Faf1 (Fas associated factor 1): part of, ISO
- Faf2 (Fas associated factor family member 2): part of, ISO
- Nploc4 (NPL4 homolog, ubiquitin recognition factor): part of, IDA PMID:10811609; NAS PMID:12847084; IDA PMID:17000876; IDA PMID:18775313; 4 more
- Rnf125 (ring finger protein 125): part of, IEA; ISO
- Ubxn1 (UBX domain protein 1): part of, ISO
- Ubxn7 (UBX domain protein 7): part of, IEA; ISO
- Ufd1 (ubiquitin recognition factor in ER associated degradation 1): part of, IDA PMID:10811609; IPI with UniProtKB:Q01853 PMID:12847084; EXP PMID:22232657; IBA; 2 more
- Vcp (valosin-containing protein): part of, IDA PMID:10811609; EXP PMID:22232657; IBA; IEA; 1 more
